Phenotype: Elbow flexion contracture
Species: Homo sapiens
Database: Human Phenotype Ontology gene annotations
Description: An elbow contracture that limits the ability of the elbow joint to be extended (straightened), meaning that the elbow is fixed in an flexed (bent) position.
Identifier: HP:0002987
Synonyms: Elbow flexion contractures; Elbow flexion deformity; Fixed flexion at the elbow joint
Parent terms: is a Limited elbow movement; is a Elbow contracture

Genes with this phenotype in their diseases (97):
- ACTA1 (actin alpha 1, skeletal muscle): Rigid spine syndrome (ORPHA:97244, frequent); Congenital fiber-type disproportion myopathy (ORPHA:2020, occasional)
- ALDH18A1 (aldehyde dehydrogenase 18 family member A1): Autosomal dominant spastic paraplegia type 9B (ORPHA:447757, occasional)
- ANO5 (anoctamin 5): Anoctamin-5-related limb-girdle muscular dystrophy R12 (ORPHA:206549, occasional)
- ATR (ATR checkpoint kinase): Seckel syndrome 1 (OMIM:210600)
- B3GAT3 (beta-1,3-glucuronyltransferase 3): Larsen-like syndrome, B3GAT3 type (OMIM:245600)
- CAPN3 (calpain 3): Calpain-3-related limb-girdle muscular dystrophy R1 (ORPHA:267, frequent)
- CHST3 (carbohydrate sulfotransferase 3): Larsen-like syndrome, B3GAT3 type (OMIM:245600)
- COL12A1 (collagen type XII alpha 1 chain): Ullrich congenital muscular dystrophy (ORPHA:75840, frequent); Myopathic Ehlers-Danlos syndrome (ORPHA:536516, occasional); Bethlem muscular dystrophy (ORPHA:610, occasional)
- COL25A1 (collagen type XXV alpha 1 chain): Neurogenic arthrogryposis multiplex congenita (ORPHA:1143, frequent)
- COL6A1 (collagen type VI alpha 1 chain): Ullrich congenital muscular dystrophy (ORPHA:75840, frequent); Bethlem muscular dystrophy (ORPHA:610, occasional)
- COL6A2 (collagen type VI alpha 2 chain): Ullrich congenital muscular dystrophy (ORPHA:75840, frequent); Bethlem muscular dystrophy (ORPHA:610, occasional)
- COL6A3 (collagen type VI alpha 3 chain): Ullrich congenital muscular dystrophy (ORPHA:75840, frequent); Bethlem muscular dystrophy (ORPHA:610, occasional)
- CPT2 (carnitine palmitoyltransferase 2): carnitine palmitoyl transferase II deficiency, neonatal form (OMIM:608836)
- CRLF1 (cytokine receptor like factor 1): Cold-induced sweating syndrome 1 (OMIM:272430)
- DDR2 (discoidin domain receptor tyrosine kinase 2): spondyloepimetaphyseal dysplasia-short limb-abnormal calcification syndrome (OMIM:271665); warburg-cinotti syndrome (OMIM:618175, 1/6)
- DMD (dystrophin): Symptomatic form of muscular dystrophy of Duchenne and Becker in female carriers (ORPHA:206546, very rare)
- DST (dystonin): congenital myopathy 29 (OMIM:621510, 1/1)
- ECEL1 (endothelin converting enzyme like 1): distal arthrogryposis type 5D (OMIM:615065)
- EMD (emerin): Emery-Dreifuss muscular dystrophy 1, X-linked (OMIM:310300, 1/1); X-linked Emery-Dreifuss muscular dystrophy (ORPHA:98863, occasional)
- ERCC1 (ERCC excision repair 1, endonuclease non-catalytic subunit): cerebrooculofacioskeletal syndrome 4 (OMIM:610758, 1/1)
- ERCC6 (ERCC excision repair 6, chromatin remodeling factor): cerebrooculofacioskeletal syndrome 1 (OMIM:214150)
- ERGIC1 (endoplasmic reticulum-golgi intermediate compartment 1): Neurogenic arthrogryposis multiplex congenita (ORPHA:1143, frequent)
- ERLIN2 (ER lipid raft associated 2): Recessive intellectual disability-motor dysfunction-multiple joint contractures syndrome (ORPHA:280384, frequent); Autosomal spastic paraplegia type 18 (ORPHA:209951, very frequent)
- ESCO2 (establishment of sister chromatid cohesion N-acetyltransferase 2): Roberts-SC phocomelia syndrome (OMIM:268300)
- EXTL3 (exostosin like glycosyltransferase 3): Skeletal dysplasia-T-cell immunodeficiency-developmental delay syndrome (ORPHA:508533, occasional)
- FBN1 (fibrillin 1): Weill-Marchesani syndrome 2, dominant (OMIM:608328, 1/1); stiff skin syndrome (OMIM:184900, 8/8)
- FBN2 (fibrillin 2): congenital contractural arachnodactyly (OMIM:121050, 1/1)
- FBXO28 (F-box protein 28): developmental and epileptic encephalopathy 100 (OMIM:619777, 1/1)
- FDFT1 (farnesyl-diphosphate farnesyltransferase 1): squalene synthase deficiency (OMIM:618156, 1/3)
- FHL1 (four and a half LIM domains 1): X-linked Emery-Dreifuss muscular dystrophy (ORPHA:98863, occasional)
- FKBP10 (FKBP prolyl isomerase 10): Bruck syndrome 1 (OMIM:259450, 2/2)
- FLNA (filamin A): frontometaphyseal dysplasia 1 (OMIM:305620); Frontometaphyseal dysplasia (ORPHA:1826, frequent)
- GJB2 (gap junction protein beta 2): autosomal dominant keratitis-ichthyosis-hearing loss syndrome (OMIM:148210)
- GLDN (gliomedin): lethal congenital contracture syndrome 11 (OMIM:617194, 1/6)
- GNB2 (G protein subunit beta 2): neurodevelopmental disorder with hypotonia and dysmorphic facies (OMIM:619503, 1/1)
- GNS (glucosamine (N-acetyl)-6-sulfatase): mucopolysaccharidosis type 3D (OMIM:252940, 2/3)
- HACD1 (3-hydroxyacyl-CoA dehydratase 1): Congenital fiber-type disproportion myopathy (ORPHA:2020, occasional)
- HS2ST1 (heparan sulfate 2-O-sulfotransferase 1): neurofacioskeletal syndrome with or without renal agenesis (OMIM:619194, 3/4)
- ITGA7 (integrin subunit alpha 7): Congenital fiber-type disproportion myopathy (ORPHA:2020, occasional)
- JAG2 (jagged canonical Notch ligand 2): muscular dystrophy, limb-girdle, autosomal recessive 27 (OMIM:619566, 6/23)
- KIF22 (kinesin family member 22): Spondyloepimetaphyseal dysplasia with joint laxity, leptodactylic type (ORPHA:93360, occasional)
- KLC4 (kinesin light chain 4): early-childhood-onset neurodegeneration with retinitis pigmentosa, sensorineural hearing loss, and demyelinating peripheral neuropathy (OMIM:621129, 1/1)
- KY (kyphoscoliosis peptidase): myofibrillar myopathy 7 (OMIM:617114, 1/1)
- LAMA2 (laminin subunit alpha 2): muscular dystrophy, limb-girdle, autosomal recessive 23 (OMIM:618138, 1/1)
- LARGE1 (LARGE xylosyl- and glucuronyltransferase 1): muscular dystrophy-dystroglycanopathy type B6 (OMIM:608840, 1/1)
- LGI4 (leucine rich repeat LGI family member 4): arthrogryposis multiplex congenita 1, neurogenic, with myelin defect (OMIM:617468, 6/6)
- LIFR (LIF receptor subunit alpha): Stüve-Wiedemann syndrome 1 (OMIM:601559); Stüve-Wiedemann syndrome (ORPHA:3206, frequent)
- LMNA (lamin A/C): mandibuloacral dysplasia with type A lipodystrophy (OMIM:248370, 1/1); Emery-Dreifuss muscular dystrophy 3, autosomal recessive (OMIM:616516); Autosomal recessive Emery-Dreifuss muscular dystrophy (ORPHA:98855, frequent); 1 more
- LMX1B (LIM homeobox transcription factor 1 beta): Nail-patella syndrome (ORPHA:2614, frequent)
- MAP3K20 (mitogen-activated protein kinase kinase kinase 20): Congenital fiber-type disproportion myopathy (ORPHA:2020, occasional)
- MAP3K7 (mitogen-activated protein kinase kinase kinase 7): Frontometaphyseal dysplasia (ORPHA:1826, frequent)
- MYH3 (myosin heavy chain 3): Freeman-Sheldon syndrome (OMIM:193700, 11/25); contractures, pterygia, and spondylocarpotarsal fusion syndrome 1A (OMIM:178110)
- MYL1 (myosin light chain 1): congenital myopathy with reduced type 2 muscle fibers (OMIM:618414, 1/2)
- MYL11 (myosin light chain 11): arthrogryposis, distal, type 1C (OMIM:619110, 4/12)
- MYL2 (myosin light chain 2): Congenital fiber-type disproportion myopathy (ORPHA:2020, occasional)
- NALCN (sodium leak channel, non-selective): congenital contractures of the limbs and face, hypotonia, and developmental delay (OMIM:616266, 7/14)
- NIPBL (NIPBL cohesin loading factor): Cornelia de Lange syndrome 1 (OMIM:122470)
- PIGA (phosphatidylinositol glycan anchor biosynthesis class A): multiple congenital anomalies-hypotonia-seizures syndrome 2 (OMIM:300868, 1/2)
- PIGY (phosphatidylinositol glycan anchor biosynthesis class Y): hyperphosphatasia with impaired intellectual development syndrome 6 (OMIM:616809, 1/2)
- PIK3C2A (phosphatidylinositol-4-phosphate 3-kinase catalytic subunit type 2 alpha): oculocerebrodental syndrome (OMIM:618440)
- PLOD1 (procollagen-lysine,2-oxoglutarate 5-dioxygenase 1): Kyphoscoliotic Ehlers-Danlos syndrome due to lysyl hydroxylase 1 deficiency (ORPHA:1900, very rare)
- PLOD2 (procollagen-lysine,2-oxoglutarate 5-dioxygenase 2): Bruck syndrome 2 (OMIM:609220)
- PLOD3 (procollagen-lysine,2-oxoglutarate 5-dioxygenase 3): bone fragility with contractures, arterial rupture, and deafness (OMIM:612394, 1/1)
- POR (cytochrome p450 oxidoreductase): Congenital adrenal hyperplasia due to cytochrome P450 oxidoreductase deficiency (ORPHA:95699, frequent)
- PSMB8 (proteasome 20S subunit beta 8): proteasome-associated autoinflammatory syndrome 1 (OMIM:256040)
- PSTPIP1 (proline-serine-threonine phosphatase interacting protein 1): pyogenic arthritis-pyoderma gangrenosum-acne syndrome (OMIM:604416, 1/1)
- PTDSS1 (phosphatidylserine synthase 1): Lenz-Majewski hyperostotic dwarfism (OMIM:151050)
- PYCR1 (pyrroline-5-carboxylate reductase 1): PYCR1-related de Barsy syndrome (OMIM:614438, 1/1)
- RMRP (RNA component of mitochondrial RNA processing endoribonuclease): anauxetic dysplasia 1 (OMIM:607095, 2/2)
- RNU4ATAC (RNA, U4atac small nuclear): microcephalic osteodysplastic primordial dwarfism type I (OMIM:210710); Lowry-Wood syndrome (OMIM:226960, 2/3)
- RSPO2 (R-spondin 2): Humerofemoral Hypoplasia with Radiotibial Ray Deficiency (OMIM:618022, 1/4)
- SCARF2 (scavenger receptor class F member 2): van den Ende-Gupta syndrome (OMIM:600920, 4/4)
- SCN4A (sodium voltage-gated channel alpha subunit 4): congenital myopathy 22B (OMIM:620369, 1/10)
- SCYL2 (SCY1 like pseudokinase 2): Neurogenic arthrogryposis multiplex congenita (ORPHA:1143, frequent)
- SELENON (selenoprotein N): Rigid spine syndrome (ORPHA:97244, frequent); Congenital fiber-type disproportion myopathy (ORPHA:2020, occasional)
- SLC25A46 (solute carrier family 25 member 46): pontocerebellar hypoplasia, type 1E (OMIM:619303, 1/4)
- SLC26A2 (solute carrier family 26 member 2): Atelosteogenesis type II (ORPHA:56304, occasional); Multiple epiphyseal dysplasia type 4 (ORPHA:93307, frequent)
- SLC29A3 (solute carrier family 29 member 3): H syndrome (OMIM:602782)
- SLC39A8 (solute carrier family 39 member 8): SLC39A8-CDG (ORPHA:468699, occasional)
- SLC6A9 (solute carrier family 6 member 9): atypical glycine encephalopathy (OMIM:617301)
- SNRPB (small nuclear ribonucleoprotein polypeptides B and B1): cerebrocostomandibular syndrome (OMIM:117650)
- SPRTN (SprT-like N-terminal domain): progeroid features-hepatocellular carcinoma predisposition syndrome (OMIM:616200)
- SVIL (supervillin): myofibrillar myopathy 10 (OMIM:619040, 2/4)
- SYNE1 (spectrin repeat containing nuclear envelope protein 1): Autosomal dominant Emery-Dreifuss muscular dystrophy (ORPHA:98853, frequent)
- SYNE2 (spectrin repeat containing nuclear envelope protein 2): Autosomal dominant Emery-Dreifuss muscular dystrophy (ORPHA:98853, frequent)
- SYT2 (synaptotagmin 2): myasthenic syndrome, congenital, 7B, presynaptic, autosomal recessive (OMIM:619461, 1/7)
- TBX15 (T-box transcription factor 15): Pelviscapular dysplasia (ORPHA:93333, obligate)
- TBX3 (T-box transcription factor 3): ulnar-mammary syndrome (OMIM:181450, 1/3)
- TFAP2A (transcription factor AP-2 alpha): branchiooculofacial syndrome (OMIM:113620)
- TMEM222 (transmembrane protein 222): neurodevelopmental disorder with motor and speech delay and behavioral abnormalities (OMIM:619470, 2/17)
- TMEM43 (transmembrane protein 43): Autosomal dominant Emery-Dreifuss muscular dystrophy (ORPHA:98853, frequent)
- TOR1A (torsin family 1 member A): arthrogryposis multiplex congenita 5 (OMIM:618947, 4/4)
- TPM2 (tropomyosin 2): Congenital fiber-type disproportion myopathy (ORPHA:2020, occasional); arthrogryposis, distal, type 1A (OMIM:108120)
- TPM3 (tropomyosin 3): Congenital fiber-type disproportion myopathy (ORPHA:2020, occasional)
- TRPV4 (transient receptor potential cation channel subfamily V member 4): autosomal dominant distal hereditary motor neuronopathy 8 (OMIM:600175); spondylometaphyseal dysplasia, Kozlowski type (OMIM:184252, 1/6)
- UBA1 (ubiquitin like modifier activating enzyme 1): Infantile-onset X-linked spinal muscular atrophy (ORPHA:1145, frequent)
- WNT7A (Wnt family member 7A): phocomelia, Schinzel type (OMIM:276820, frequent)
